Set: tRNA processing
Species: Homo sapiens
Database: Harmonizome dataset GO Biological Process Annotations 2023
Description: The process in which a pre-tRNA molecule is converted to a mature tRNA, ready for addition of an aminoacyl group. (Gene Ontology, GO_0008033)
Link: http://amigo.geneontology.org/amigo/term/GO_0008033
Set type: biological process
Association: gene-biological process associations from curated gene annotations
Measurement: association by literature curation

Genes (51):
ELAC2, METTL1, RPP40, ADAT1, METTL2B, TSLIG2, TRDMT1, POP7, KTI12, TRMT9B, TRPT1, THUMPD1, SSB, KARS1, TSEN2, RPP30, NSUN6, TSLIG3A, TRMT1, DTWD1, RTCB, TSLIG1, QTRT1, OSGEP, TRUB1,
WDR4, FARS2, DTWD2, TSLIG3B, RTRAF, TRNT1, FTSJ1, LCMT2, PTCD1, POP1, METTL6, TRMT10C, HEXIM1, SARS1, ELP5, TRIT1, DDX1, TSEN54, AARS2, PUS3, NSUN2, THG1L, ANKRD16, AARS1, RPP21,
ELAC1
